Organism: Homo sapiens
Source: Harmonizome dataset HPA Tissue Protein Expression Profiles (part 2 of 2)
Set type: tissue
Association: protein-tissue associations by differential expression of protein across tissues
Measurement: protein expression by immunohistochemistry

Low expression, continued:
SLC25A32, ABCB5, SMARCC2, ATP8A1, PTPA, FZD1, CUL4B, SARS1, TMEM222, POMP, KRTAP21-3, DOCK7, C15orf40, ECE1, SGPL1, PSMB1, ASPDH, RNF207, ZNF285, ABCB8, SMYD2, STAT6, CLUL1, FAM53A, PSME3IP1,
ZNF276, CHCHD6, IDH3B, DNM2, LTA4H, RER1, PRSS48, NPIPB11, HSPB8, CTNNB1, TIAM2, GSPT1, ATP6AP2, LOC102723452, METTL13, DDX20, KIAA1614, TAAR1, ATP10D, STK38L, MICOS10-NBL1, MINDY2, PARD6B, RACK1, SGPP1,
CCDC191, VPS41, EGLN1, TMEM119, MPZL3, SFXN4, PAPLN, FBXO31, COPS9, CCNL2, PAK1, VRK3, TFRC, QNG1, TXNL1, CREB3L1, MYNN, DOCK6, RGS3, ADAMTS15, ZNF471, LOC388210, CTSO, NIFK, TTC27,
CCAR2, ZNF391, VAMP8, ATIC, ZNF280D, TNRC6B, FZD10, YLPM1, CDK4, SLC30A5, NDUFAF2, FSAF1, ENHO, STRN, QTMAN, PLEK2, LIMK2, DDRGK1, DNAAF6, SPCS3, GBP4, SMIM23, MTHFS, IMPDH2, OXNAD1,
BTBD8, UNC93A, SPNS1, HSDL2-AS1, ST7-OT4, CIAPIN1, GSK3A, RNF20, MRPL55, PFDN4, DUOXA1, SRPRB, KIF11, SPOCK2, CSTF1, STK35, SLC37A1, RPL14, ASTE1, PRR30, MYSM1, RALGAPA2, MUL1, NEO1, GPR183,
USP5, HACD3, FN3KRP, CCDC136, FAR2, ZNF227, PCSK6, JMJD1C, SF3B2, ABR, LYSMD2, BAIAP2L2, CCNE2, TBC1D16, ERGIC3, SBF2, PPP2CB, S1PR1, TUFM, FAAP100, NBEAL1, ZFP36, KHDC3L, LMAN2L, DPM3,
RSKR, BACE1, MAPK7, RFX1, MST1, JMY, NSUN4, KCTD11, RAB25, SLC15A1, DDX60, CCDC61, PIDD1, BRAF, C16orf54, MLYCD, NAA40, TUBGCP3, MAN1B1, CWC15, ENTPD4, ITGB1, TMC7, FSBP, TP53AIP1,
RGS11, MAK16, FAM120B, LOC100128398, STKLD1, CDC37L1, PABPC3, KIFC1, MIX23, SYDE1, PLRG1, RIC3, XYLT1, TBC1D10A, RHOT1, C1orf162, KLKB1, PIP5K1C, SIRT7, CDKN3, PRODH2, SNAP23, SEC61B, CHEK2, KIF13A,
NPRL3, EDEM3, TFAP2D, SERPINB12, ZNF620, PARP12, SKOR2, PI4KB, KCNMB2, EHBP1, SPATA45, IZUMO2, P2RY10, ADAM7, SPATA9, NSUN7, COQ7, TPCN1, ODAD1, RHOD, C1orf116, TMEM121, CASP2, CENPP, RIMOC1,
ALPK3, SLC1A1, GNPTAB, IDUA, CAD, TBL3, AFF2, GYS1, CCS, PPP2R5D, SIRPB2, ROBO1, EFNA2, IMPA1, KIF13B, CPNE5, FDPS, THUMPD1, MRPL24, STOML2, TARBP2, YY2, RBM6, NHSL3, ME2,
ISX, SHANK2, WIPF2, THAP2, SLC25A33, MRPL40, MTRR, PPP2R5C, EIF3CL, ZMYND8, LLGL2, AASDH, WIZ, DUSP6, CMPK1, GART, CCDC18, MKX, SLC25A22, DHRS7, APOO, FLOT2, PDHB, SLITRK4, TEKT2,
KRI1, NDUFAF3, GALNT14, DDX1, CST3, IL2, MYO5A, PDCD10, KIF26B, TIGD6, PODN, ANO10, ARL6IP1, COQ6, SLC29A3, USP15, MNS1, ANGPT4, COMTD1, UGT8, CEP295, ACSM5, PARP4, PACSIN3, RAVER2,
UBAP2, DELE1, LRRC14, ZNF548, ATP5MC2, TMEM196, COL22A1, SPATS2L, ATP8B1, NPC1, MORF4L2, RPS18, MOB4, TOMM40, SRM, AKR1A1, MOGS, PUS7L, AHCTF1, CLEC4D, TARDBP, NMT1, HAT1, NAF1, LOC388813,
HOXC10, FEN1, AP2B1, MRI1, GPSM2, LSM8, DRAXIN, MINK1, SETBP1, PWWP2A, GRIN1, KCTD19, RTCA, DYNLRB2, SAMD14, TSTD1, HTR7, CYB5R1, GPR135, ZDHHC24, NPIPB3, NPIPB4, ZMAT2, IQGAP3, EIF3E,
SCHIP1, MCMBP, GDF6, ORAI2, ZNF143, OR51G1, EIF2AK2, DNAAF4, CCDC97, TRPM1, ZNF791, GLYATL3, PTPRQ, CSNK1D, TMED5, ERGIC1, SLC35D2, MTFMT, PPP1R3C, NDUFA12, MARK3, RAET1E, ZNF778, MAPK9, LDAH,
XKR3, JAG1, FMO2, EI24, DAZAP1, SAP18, SEPTIN2, PLD6, LOC102724204, SOAT2, TICAM2, TMED7-TICAM2, IGSF9B, IFNB1, CRY2, TRIM50, PSMA5, NIPSNAP3B, MTMR3, SLC4A8, MORN4, RPL21, ARPIN, RANBP3L, PKN2,
RAB6A, CKAP2L, DYNC2H1, TRABD, TIMELESS, SLC20A1, TOP1, MC4R, MOS, DNAJC3, ZNF407, DCST1, CNTLN, EVI2B, MAPK14, VMA22, ZNF678, DICER1, CSF3, PPM1L, AK8, RNMT, WDR88, CPEB1, NANOS3,
RIOK2, PPP1R42, EXOC4, SAXO2, DSG2, DUSP10, PNISR, FOXM1, GPCPD1, RALGPS2, MIF, MX1, GMDS, LACTB, LGR6, CCT6A, NYAP1, FRZB, TGOLN2, ZNF260, FKBP9, CHIA, VPS52, SOCS6, PSMD6,
OLA1, NDUFS3, TMEM150A, CDC25C, MFN1, ALKBH7, PTCH1, KRTAP19-4, CETN1, MTFR2, RAPGEF4, GPC2, COPS6, CADM4, NSUN2, RPL4, MORF4L1, JMJD7, PLA2G4B, JMJD7-PLA2G4B, SDHAF4, SORCS1, EOGT, FN3K, HIPK3,
GCDH, COMMD10, NCOR1, PLA2G5, MRPL36, OR10Q1, YAP1, B3GNT5, SEMA7A, ZBTB34, FLJ32790, MINDY1, HIRIP3, CAPZA2, TBX10, TAF8, CERKL, MEPCE, MPDU1, NEMF, KANSL1L, CHI3L2, SRP68, C18orf54, USP9X,
SPATA2, NSA2, CASP9, RIPOR3, M1AP, BNIP3L, RAPH1, UTP25, CLSTN1, SPINT2, TMEFF2, VEZF1, NDUFB8, LOC100506127, ATP13A4, IMMT, GTPBP10, PIP4P1, FAM171A1, DAPK1, PROSER2, EVC2, OBP2A, DQX1, RASSF8,
CHAF1A, ANAPC1, SRF, UQCRC1, WDFY4, HUWE1, SLC9B2, FNDC3A, PPP6C, FMC1, FCRLB, UTP3, NDUFA3, ATP7A, TOM1L2, RAD17, CALY, TAPBP, GINS1, PALD1, ZCCHC10, PCBD2, NDRG3, CYP2U1, CABP1,
HLA-B, CDH3, KRTAP22-2, KLC4, HEXIM1, SNRPA1, ZNF830, PNPO, TIMM17B, CCDC117, FAM131A, ANKHD1-EIF4EBP3, ANKHD1, ADAM22, GPR142, RUSC1, HDHD3, SLITRK2, NHLRC3, CDC42BPG, SLC7A6OS, SPSB3, ZNF44, PARL, EML2,
LRRC17, LMAN1L, ICA1, RBBP8NL, HADHA, RAB6C, LEMD2, PDCL2, ZNF326, MINAR1, MT-CO3, NHP2, ZFPL1, STK11IP, GATAD2A, MATN2, MSTO1, NCR3LG1, ZNF619, ARHGAP42, FZD3, EDNRA, ZMPSTE24, ZMYM4, ERO1A,
PLK1, BMP6, TSLIG3C, SCAMP2, AP1M1, TMEM44, TOX, ZNF460, RPS19BP1, SPCS1, WDR62, TMEM204, TBC1D2B, PC, PSMB6, NOL3, PCM1, DTWD1, ATP5MGL, ATP5MG, RPN1, PRMT5, GSX1, SLC41A2, JCAD,
DDX42, TPRKB, CCDC14, ZBTB1, GNAI2, CHRDL2, GREB1, NUSAP1, PTP4A2, SH3D19, TAF6, FXN, PHIP, TRO, HOXC11, PAFAH1B2, TPX2, HIKESHI, NUDT15, ALPL, DNAJC5, PLPPR3, ARHGDIG, WDTC1, NUP93,
VMA12, GABRG3, CRHR2, NME2, TCEA2, PREPL, DAAM2, KNTC1, MOCS1, SVIP, ADAMTSL3, RASA3, ZNF233, ZSCAN12, EYA2, SFT2D2, ZKSCAN3, ZKSCAN4, F3, HACD2, ECHS1, SRRT, PNKP, CPB2, FRMD4B,
GLRX5, WHR1, TM9SF1, PLAAT5, GPATCH2, SAMD12, CHD1L, ASMTL, FMN1, PDK1, BCL7B, MRPS31, SNW1, EFCAB14, TMEM62, NR1D2, TMEM88, PLCD1, POU2F1, S100PBP, CFAP53, ST6GALNAC6, STS, LRRD1, MRPS22,
SF3A3, SLC36A4, SLC10A3, IL17RD, RPP40, GAD2, DENND2B, POLR1E, GPAT4, IFIH1, TBC1D15, USP49, VPS33A, SCAND1, FAM174C, ALK, CCDC81, TEN1, ATG4A, CMPK2, FCSK, PCDHB10, EPRS1, SRSF11, ICE1,
UBE2U, MRPS18C, RNF150, NUDT16, BCAT1, STXBP3, MINAR2, C1QTNF2, PTGER4, AFG3L2, BIRC8, ABCA2, COMMD8, MTHFD1, NONO, NDRG4, C10orf95, KLC3, ERLIN1, IGBP1, CLRN1, PHF20, GEMIN6, SPOCK1, PIR,
VDAC1, CLRN3, MPHOSPH9, LAMB4, SYT2, MZF1, MARCHF8, SLC29A1, SPANXA1, SPANXD, SPANXC, SPANXB1, TTF1, BMPER, TOB2, AMDHD1, CHMP2A, LRRN4CL, LIMA1, GPR158, ZNF268, TRIM71, ODF2L, EPCIP, CLIP2,
DDX19B, ANAPC15, DNMT3L, HSPBAP1, MAP1S, RNF167, EFCAB5, PSMB11, SMC5, PIK3R4, JPT2, SCAF8, ARMC7, AFDN, C9orf40, ZNF134, CIDEB, DTX3, SGCZ, CBR1, BLTP3A, CLDND1, GTSF1, RESP18, MLH1,
ZFX, CTSB, GFM1, MVB12B, ZNF569, TRERF1, CTTNBP2, C5orf58, ZFAND6, FBXW5, CLDN9, CLDN6, RPS6KB1, CCDC172, ADCY1, FAM199X, TMCC1, TPRG1, SLFN12L, TNFRSF17, FAM180A, PEX7, TREM2, ZNF165, BCKDHA,
MLLT11, STAP2, DNAJC17, GGN, NDUFB7, NUP188, C22orf15, DHX58, EIF4EBP3, FAM163A, PFKM, CCDC144NL, TMEM9, NOTCH1, RABAC1, ZNF507, FHIP2A, ADGRF4, SESN2, PKMYT1, FHIP1B, ZNF497, FCHSD2, EXTL1, PREX1,
LEUTX, CSDE1, ERLN, SNRNP35, GADL1, GRK2, TAF12, WDR77, QSER1, ARMC10, RPLP0, SLC25A30, CLTA, DLX3, FAHD2A, CRAMP1, ARHGEF28, RPS7, NLRC4, PRKCD, ZMYM5, CEP83, MED26, HYLS1, SGSH,
ZMYND10, NUDT7, STEAP1, GAB4, PRMT2, MATK, RFPL4AL1, RFPL4A, MRPL39, RWDD2A, TRPV1, SHPK, AURKAP1, CPT2, RFX3, PRRG3, MTCL2, RNF5, CDKL3, NRSN1, LMNTD2, VAPB, CHMP1B, ADCY8, RELL1,
ABCB6, ZNF688, GPR161, METTL9, TNIK, MAPK8IP1, DARS2, ROBO2, CD99L2, SP2, CSTF2, NGEF, SCLY, LRPAP1, EIF4EBP1, KIAA0408, HSBP1L1, ENGASE, DYRK2, KBTBD7, CAPS2, PCDHA3, MAP10, FCMR, ENOSF1,
SMAP1, ARHGEF11, TOMM5, NELL2, OR51M1, MIGA2, EREG, P4HA1, IGDCC3, FAM53C, TDRD12, ZIK1, AGBL4, TMPRSS3, HCK, GMPR2, ZNF581, AGL, CLINT1, TNIP3, TENM3, CLASP1, RBMS1, P2RX7, WBP11,
PRXL2C, BNIP3, CRELD2, SLC27A4, BMP3, ZC3H7A, OR51T1, SERPINF1, PHACTR2, ZNF34, TM2D2, ZC3H8, MRPL37, SULT2B1, MAN2C1, PCDHB1, MT-CO1, TXN, B2M, LARP4, SCN4B, CAMK2G, SH2B2, EMC8, CA7,
LOC102723646, DDX56, HNRNPDL, TMEM115, NR1D1, SMARCAL1, FAM231A, PRAM1, SYT17, FAM231C, CHRNB3, LMO7, UTP11, MARCHF2, EIF4G1, B9D1, REM1, BBS5, ARHGEF25, WDR3, ZFP69B, RASSF9, KCNK1, KCND3, NELFB,
SRRM2, CDV3, COX4I1, MARCHF1, SLC35F5, CFAP251, MAPK1IP1L, CTAGE1, KANSL1, PGK2, SOCS5, CBFA2T2, TRIM15, GPD2, UVSSA, NHERF1, FADD, NAA15, LOC286189, PUS7, TOMM20, LINC01600, CFAP90, FST, TMEM259,
LINC01164, IGF1R, EVI5L, MPP7, LMF2, PTK6, CCDC69, DCTN4, PIGQ, SH3TC1, PKM, BNIPL, JAK1, SDK1, DIPK2B, SUOX, CAMLG, SKA2, C8orf34, NMRK1, RPL36, MACROD2, ZNF543, TMEM106C, SLIT3,
ZNHIT1, ACTMAP, ARF6, POLR1F, NME7, POC1A, TYW1, HCFC2, GPSM1, H2BW2, BSDC1, NOL6, PCSK4, EID1, PPIL3, C1D, REXO1L1P, ZCCHC4, ANK3, MED4, ALDH18A1, ERC2, IL13RA1, ESPL1, BHLHE23,
ACTL9, WASL, STX6, ZNF526, CDK5RAP3, KCNG2, LRRN4, CNTF, ERP29, MAP3K9, KCNRG, SPATA33, SLC9C2, GTPBP3, KLF7, EIF2B1, YIF1B, FYCO1, PKP3, BCAT2, CDH18, VPS37A, PHF11, PARP6, VAC14,
RAB30, CASP7, GPR139, ALDH6A1, GPN1, DFFA, HJV, LOC102724045, GIN1, MMP10, SPICE1, SEC63, C2CD4B, PTK2B, NEK7, PRTN3, EXOSC9, SLC35F3, OR1S1, OR1S2, SLC16A14, ESS2, RNASEL, MRPS24, DOK7,
CCDC171, CATSPERB, OGFOD3, KIAA0319L, CIMAP3, BTN2A1, RNF220, COQ3, MAFF, OR5A2, DNAI4, AKR1B1, HMX2, CTIF, FZD8, MPND, NLRP12, ALDH7A1, RBM12B, AFG2B, PABIR3, TMBIM6, RIMS4, TXNDC8, PPM1J,
ILK, CD300LG, TOP3A, GCNT7, GALNT15, PRRX2, PEA15, INIP, TPMT, SFXN2, PRKRIP1, OPN3, ARHGAP24, KCNS3, ADAMTS4, TADA2B, EDF1, B3GAT2, MT1H, CD86, TSC1, KMT5C, SCAPER, RNF148, CEP295NL,
CNKSR1, CSRP1, CSRP2, CHUK, BSCL2, PDIA5, LOC101928195, ZNF579, MEIS2, GPR137B, OTUD5, FGFR1OP2, CASS4, TMEM229B, DTX3L, YJU2B, ATP1A1, SELENON, RIMS2, CCDC6, GM2A, LRWD1, SSC5D, SCARA5, TRIM14,
IQUB, NANP, HTR4, SLC39A3, CALHM6, MAGT1, TUSC3, MBLAC2, ASPHD1, PHLDB2, SP6, PPEF2, EFHC1, FAM20A, INPP5B, AP2A1, CCDC180, NADK, CENPV, HMGN5, PRICKLE3, LOXL2, PYHIN1, NXNL2, CA13,
MRPS2, TRAIP, PCP4, ZC2HC1C, CCDC138, SFXN3, PROSER1, TPR, ACTN2, ZWILCH, SACK1B, MYEF2, DDIT4L, LINC01558, OXA1L, LAPTM4B, PEX26, SOD2, PGAM5, NOS2, RNASEH2B, STX19, FAU, DERL2, CHAMP1,
STIP1, PPFIBP2, MRS2, EIF5A, BTG3, SF3B3, LOC102723848, DLL3, AADACL4, TP53I11, FBXL20, SERBP1, ARID1A, PKD2L1, EIF2S1, SOWAHC, MIRLET7BHG, CCDC85B, SRFBP1, UBA1, NUP43, HAUS6, ELOVL1, FXYD6, POLD3,
ADAMTS7, PREP, VAMP5, KCNJ6, TMEM179, NRIP3, ARID4B, DNAL4, SPINK6, NOL10, COA1, STYXL1, ARPC3, CPSF3, ZFPM1, CDC123, GPR19, MCF2, PSMB8, LRRIQ3, MRPL12, KLHDC8A, PDE1C, SETDB1, EXO5,
ANAPC10, MLLT1, MFAP3, GLIPR1, OR4X2, THBS1, TSPAN13, FSTL5, SPX, DCP2, IDI2, CARS1, VSTM2A, XRN1, CITED2, HOGA1, XAGE1B, SH3YL1, TRAPPC4, SNX7, SRD5A3, BICDL2, AGGF1, BAK1, CACNA1E,
SYS1, TTI1, FUZ, KLHDC10, FLVCR1, MMP16, RAB11FIP2, DMRTA1, MATCAP1, TMEM161A, EDEM1, SLC25A10, TSLIG3B, CAMK4, PTGS1, RBM28, ABL2, DERL1, COQ9, APOL5, AZIN2, TIMM10, CCN1, MEAF6, TENM1,
PPP1R2, AIFM1, AP3B1, NCLN, NTN1, RBL2, NCSTN, ATXN7L2, C19orf18, GAR1, VAMP7, EIF4G3, DNAJC28, HILPDA, SIX2, STRIP2, PKHD1L1, QSOX2, C2CD2, OBSL1, LOC102723702, CAND2, SCLT1, ENPP5, C5orf63,
SYNJ1, SNHG28, CCDC85A, LRRC52, IGFBP3, ZBED5, ELK1, THOC6, PDLIM1, ADM2, RECQL4, CNPY1, PXYLP1, SLX4, UAP1, SLC39A5, IVNS1ABP, ELL3, ALG10, ALG10B, RELB, PRODH, FBRS, ENDOG, LZTS2,
ALOXE3, EFCAB6, PRKCH, OR2K2, SLC1A4, SBNO2, DNAJB7, RPS20, C1orf21, ABHD12B, PP14571, RABIF, PCCB, PRDM2, LOC102724007, VDAC3, TRIO, NPLOC4, POM121L12, UCN3, MED31, ZBED2, GPX1, DHX30, PPP2R3C,
SULF2, PHLDA1, HEXIM2, DCTPP1, SUPT16H, PARP11, FILIP1L, MBD5, XBP1, IER3IP1, EMILIN2, MCM6, TRIM60, STX12, RAI14, MPPE1, SWSAP1, CYP26B1, RPL18A, AARS2, ZNF572, RXFP3, TACC3, DCAF4L2, GPR107,
MDH1B, AK2, AOPEP, SUPT20H, PNPLA5, PTPN4, UPF1, TLE2, ATAT1, HSD17B8, SMG7, MFHAS1, RBM20, KHDC4, NADK2, USP44, STAT4, CCRL2, TNIP1, P2RX2, CARD19, DGAT2, USP50, IER3, SYTL1,
SAMSN1, CLEC1A, ARHGAP11A, NKX2-8, BMAL1, PEX11B, MARCHF7, ZNF554, PLD4, CDON, MRPS14, WRAP73, GSDMB, ZFP92, TXLNG, RAPGEF1, IL20RA, NPY1R, SHTN1, KIF5B, ADA2, RUBCNL, ITPR3, LYRM4, PLA2G2A,
NLRP5, EFCAB12, DIPK2A, LPAR5, POLG2, C16orf86, AQP3, MIR3620, SNRPB, CFAP36, PTRHD1, HEPH, LOC81691, POLR2F, LINC03040, CCKBR, ANKRD39, PCDH12, CEP97, SLC25A13, BRI3BP, CAGE1, OTOP2, SLC6A7, TLE1,
KLHL20, WDR59, POLD1, FES, ABCG1, VPS36, PPP2R1A, PPP2R1B, MARCKSL1, KBTBD4, TCOF1, UMAD1, XYLB, MAP2K3, YKT6, METTL5, USP51, CEBPZ, RBM27, CDH1, SCAMP4, VRK1, SPATA13, ATF2, COL20A1,
JADE1, ADSS2, ZHX3, AIMP2, SCRIB, VPS50, TULP4, ADAD1, SLC9A5, HINT1, TGDS, IFT80, CDCP1, TPP2, PAN3, C5orf22, SGSM3, IQGAP1, EIF2B3, POGZ, SQSTM1, MOSPD2, MACO1, TLDC2, HSPE1-MOB4,
ZNF576, C18orf63, CTDSP2, ABHD2, IMMP1LP2, MUC1, GLMN, TPPP2, UXT, MTR, GALNT18, NSUN6, CDC34, SLC2A10, CYB5R5, CCT2, SH3PXD2A, ARL2, VANGL1, MICU1, BRAP, CNTN6, IL7R, SRRM1, USP40,
FKBP10, RARS1, ZNF19, IRAG1, SIM2, IFIT3, LMNB2, ZNF709, SYNGR2, IFI30, CDAN1, PNKD, NRAS, PTGES3, LINC01548, TCP10L2, CDIN1, PLCXD2, GOLPH3L, GALNT6, PHB1, KLK13, CCT3, CERS5, TRIM31,
CTHRC1, NUDT8, SLMAP, RASD1, WRAP53, ZFYVE1, GJD4, CERS6, FUCA1, SLC16A1, ARGLU1, TRIR, GEMIN2, SS18L2, JUNB, APAF1, RPL17, CIB2, RPS14, OMA1, EEA1, KDM5D, VSTM2L, TBC1D8B, ARLN,
GP6, COL5A3, SERTAD4, PBDC1, PCGF3, PUSL1, COG6, TRMT13, SF3B1, CENPH, TRAF3IP3, GFM2, NDST1, ACSF2, POLR2B, ATP13A1, LCN12, STX3, TSPAN6, DPY19L4, CRAT, AGAP4, AGAP9, AGAP11, SLC35E2A,
MEIS3, EPC2, HECA, LOC728763, HSD17B7, SLC25A38, MAPK3, FAM221A, MTCL1, NDUFB5, BCAR3, OTOR, ASPA, C11orf65, NFKBIE, UMPS, PCYT1B, MIF4GD, CHKB, SLC8A1, CRYL1, FMNL2, NAGPA, RABGGTA, LINC01554,
KANK1, FLAD1, LIMK1, PSMD4, ATP6V0A2, UFL1, CHMP4B, POM121, RPS6KA2, KLHDC2, NTF3, SEMA3A, SPRY3, OSBPL5, GABRR2, TESPA1, MBTPS2, BRD7, CEP112, SLC13A3, PA2G4, DBT, DDTL, FKTN, LACTB2,
DUOXA2, CNPY3, SEPTIN8, NECTIN1, ZBTB24, TROAP, SS18, LOC102723473, MSMP, MRPL15, CNTN5, BAX, TUBGCP4, PAAF1, C1QTNF7, EPB41L1, DHX16, FUCA2, METAP1, SDC4, ABHD4, AKTIP, CLDN5, TMEM215, EYA4,
RPS25, CDK12, SLC4A9, UNC45A, FAM3C, MRPL3, ZNF354A, DFFB, SET, WNT9A, TRAK2, CALML3, NIP7, REV3L, KDF1, GEMIN5, RPIA, ZFP91, CYP20A1, HERPUD2, MRPL32, SNORA41, RAB41, ABHD8, FASTKD4,
PEX14, WEE1, DLG1, TIGD7, NAAA, CSF1R, PCDH7, ATP6AP1L, TRMO, ZNF248, OXR1, TRIM49C, MAGEB17, INTS4, ZNF749, PPP1R7, PBX2, AMZ1, PRRG2, CCNL1, ENAH, CALHM5, CSTPP1, EXD1, EIF2AK3,
TIAM1, VPS45, CA14, HCFC1, PTPN20, LAMA1, SPIDR, MRAP2, ABHD6, ADH5, CAPN10, KRT23, ZNF626, CNTFR, TBC1D20, PIK3C3, G6PC1, PIH1D2, GCSAM, PPM1M, DNAJC9, MFNG, CYSLTR2, FAM167A, ATP1B1,
SPG21, FTSJ3, TNPO2, ELF4, WDR18, RNF8, POTEJ, KATNBL1, NSMF, SEPTIN9, CTDSPL2, PTPRU, BBS4, SLURP1, PRMT6, ADAMTS5, ABITRAM, DIRAS2, ABRACL, NR1I3, PSMC5, BCL7A, MKS1, CXCR1, PRAME,
CDH23, PRPF19, TAF4, PGAP6, KIF17, HPRT1, OPALIN, RAC3, RRS1, RETSAT, POGK, METTL22, GDAP1, KLHL7, NPY4R, TSPAN4, DTNB, PXDN, FASTKD3, DTNBP1, RDH13, ZAR1L, MPV17L, NHERF4, PHB2,
MRTFA, CNTRL, CLDN12, DIS3L2, EIF5, SDC3, CCDC68, COX15, RPL3, NPHP1, PRDM11, CMC4, PPM1B, ARMC6, TLR3, LAMP1, GCH1, SPATA31F1, HMGB2, PSTK, SAMD4A, BRWD1, SLC24A2, GOLM2, SOS1,
FBXL14, ADAT1, KANSL2, SEMA4G, NGLY1, NUDT16L1, PRKN, TRIM61, IRF7, XPA, FBXL13, IL1RAPL1, RNF114, ANKRD40, CTBP1, XAF1, ALG2, PDE4DIP, ECI2, CFAP107, PAIP2, EEF1D, ADGRA3, HMGCS1, CIC,
FAM24A, FAM24B, RIOK3, GAL3ST1, AGBL3, H1-5, LTA, DNAJA4, KCTD7, AIFM3, KIF18B, NCK1, ATL1, PGBD3, ERCC6-PGBD3, DHRS7C, TRPC4AP, PPP1CB, LOC729173, BCAR1, GRHL2, CRX, SEMA4C, LYPD6B, FHL5,
CCDC57, PPM1K, GRAPL, GLOD4, FSD2, SRPK3, MPRIP, CNOT9, DEPDC7, AIRE, ZP1, ZNF211, BCLAF3, LGALS8, ANKRD26, MIEN1, GEM, IFT56, FIRRM, CLK1, STMN1, CFLAR, TOR1AIP1, FAM135B, AVPR1B,
SMARCD1, ENY2, PSMF1, MINDY4, COL13A1, ADGRE3, SNX9, EHMT2, IL15, PLCE1, TRMT10C, PTGR1, PPP1R8, LYG1, CHD7, CD74, CARHSP1, LMTK1, DRAM2, BEAN1, ZNF613, RABL2B, XPO6, PHLPP1, HS6ST3,
IFT122, FARSA, KIAA0232, USP6, ELP2, ZNF844, PDZK1IP1, GET3, UBALD1, SEPTIN6, SEPTIN11, NTN4, ESPNL, ABHD11, RMND5B, NSUN5, PRR11, TSHZ1, RPS21, ASXL3, MAP3K4, ZNF490, RFFL, MLF2, ZNF267,
ADPRM, TDRD5, SNAI3, EMC10, FNBP4, ZNF286B, RGS16, CCDC125, C1GALT1C1, EIF4H, LEKR1, RNF215, EXD2, CABIN1, RBM47, CHKA, TRMT1L, MRPS5, PDE4B, PIK3R1, KDELR2, USP30, SMPD4, USP1, VPS9D1,
LCNL1, NEURL4, SMLR1, SETD2, GNE, FAM110B, AASDHPPT, RNF187, PTGES2-DT, LOC102724615, CLCN3, GTF3C6, MYMK, DNAJC16, MANEA, NMNAT3, TNFRSF11B, HIC2, DOK1, SNAP29, PCNA, NDUFB1, SSB, CD163L1, POGLUT2,
SLC27A2, IL36A, LKAAEAR1, ZNF624, TMEM9B, SLC39A7, C3orf38, THAP7, WDCP, HP1BP3, FXYD2, BACC1, LRRC37B, IQCB1, DTX2, B3GAT3, OTUD3, VWC2, JPH2, ZMYM3, HSPBP1, IQCC, OR13C3, C21orf58, PXT1,
C3orf52, DPY19L3, XPNPEP3, PLEKHG2, BRDT, TPRA1, ZNF16, ATAD2, DCTN6, GAPVD1, LINC01545, MEX3D, MAD2L1, CCDC106, MAPK8, IL32, PUS10, TTLL7, TNFRSF14, BCL9L, CYP39A1, HDAC8, HPGD, KIF2C, DERL3,
MYO1B, TMEM151A, ZSCAN4, CLPTM1L, EVA1B, SLAMF9, AAR2, CIART, RABL2A, KLF15, SLC30A1, TSPAN14, GTF2H3, FAM9A, EIF4G2, NOP2, UTS2, CMTM1, NDUFV1, POLR3F, NELFA, COG8, SLC75A1, PLCD3, DPF2,
ATP2B3, RRM1, SULF1, RSPO2, MAPT, MAGEE1, GPT2, NAPB, TBCK, SELENOS, PCBP3, POMT2, SAXO1, ACADS, C19orf38, CRY1, ZXDB, ZXDA, ACOT9, NGB, FBXL4, RAPGEF6, IQGAP2, DDIT4, TTLL11,
BCAM, NDRG2, RDH14, CCNC, SLC37A4, GK5, ZNF518B, LOC100506302, IMPACT, SLC20A2, TDRD7, C21orf91, CELSR3, AURKB, NAT8, ZDHHC11B, ZDHHC11, PREX2, TEAD3, AARD, MCUB, NACC2, NBEAL2, THAP12, TRAPPC5,
CPED1, KBTBD8, POTEF, CGN, SLC7A4, DDX46, CC2D1B, FGFR4, CCNB2, SLCO5A1, ARMC8, OXCT1, SLBP, PPP2R2B, MON1B, PTK7, CD300E, ADCY10, SMCO3, UGGT1, TMTC2, EXOSC1, TAFA2, WNK2, PCDH18,
EEF1E1, HTR1E, GPRC5C, PIWIL3, ZNF641, ILDR1, SLC12A2, AKNAD1, PICALM, PRR5, TASOR2, N4BP2L1, GMPR, AIDA, TM6SF1, GFRAL, SUPT4H1, PMVK, ZFP3, RNF170, ASIC2, ZNF10, MED27, PCDHB14, SUDS3,
ATP2C2, EP300, NDFIP1, FAM47E, FAM47E-STBD1, PTAFR, ASPNAT, GON7, MSN, SPTBN2, NOM1, WNT2, RBM22, PPP3CA, DDX60L, CYB561, CEP55, PIGX, RPL8, ZNF189, RITA1, RTP5, UBA7, RPS3A, ACSM6,
KATNA1, GNAL, ACAP3, PRSS55, ATP6V1F, AZIN1, RMI1, CBX6, UAP1L1, PGBD1, SWAP70, HSPA13, CCT8, MTUS2, P4HA3, RPF2, DHTKD1, JUP, BAIAP3, SLC6A6, MIS18A, PTPN12, UBXN10, VPS18, DECR1,
NXNL1, GRM1, NMUR1, RNF19B, MAB21L4, CLDN3, PLAU, SPPL2A, PRR23E, DMAP1, UBE2C, KDM8, GFOD2, ANAPC2, GCC2, CCDC158, MRPL41, ANAPC4, CCDC28B, PPARD, TMEM237, TACO1, CCDC102B, HECTD4, CASC3,
KAT2A, MYBBP1A, IL40, CDC6, POLR3H, EPN3, RBM10, PCDH11X, MROH1, KPNA5, OPTC, FAM161A, HAX1, LYSMD3, KRT9, HCFC1R1, ZNF682, PRICKLE2, LMO4, DPM1, MAP2K6, ACSS1, IFI44, CBLC, CC2D1A,
TRIML2, TSNAX, GDPD2, TSPAN31, KCNJ8, SCD5, IL24, HIVEP2, CFAP96, MYO7A, FRMD5, ZNF700, ZNF69, ZNF763, ZNF439, ZNF440, XKR9, GJB2, WDR89, RBM48, SAXO6, IL4R, TCEA3, PPIL2, STAB1,
POMGNT1, COPZ2, TPD52L3, OAT, DEFB125, CSNK1G3, FLACC1, ABHD3, C2CD2L, MIOS, DOP1B

Gene set: soft tissue
